Stem memory T cell, Peripheral blood
Homo sapiens, CellMarker 2.0

Papers: Beta cell-specific CD8 T cells maintain stem cell memory-associated epigenetic programs during type 1 diabetes +. Nature immunology 2020 (PMID 32231298)
Tissue: Peripheral blood
Condition: normal

Marker genes (3):
- CCR7 (C-C motif chemokine receptor 7): experiment (PMID 32231298)
- CD8A (CD8 subunit alpha): reported as CD8; experiment (PMID 32231298)
- FAS (Fas cell surface death receptor): reported as CD95; experiment (PMID 32231298)
